astrocytosis
Mus musculus, Mouse Genome Informatics, Mammalian Phenotype annotations of single-gene genotypes

a proliferation or spread of astrocytes into the area of a degenerative lesion or damaged tissue

Identifier: MP:0003354
Synonyms: astrogliosis; reactive astrogliosis
Parent terms: is a gliosis; is a increased astrocyte number

Genes whose perturbation gives this phenotype (106):
- Wwox (WW domain-containing oxidoreductase): Wwox<em1Mald>/Wwox<em1Mald> PMID:36828035
- Galc (galactosylceramidase): Galc<twi>/Galc<twi> PMID:21389217; Galc<twi-5J>/Galc<twi-5J> PMID:23620143
- Impg2 (interphotoreceptor matrix proteoglycan 2): Impg2<em1Xjz>/Impg2<em1Xjz> PMID:32242237; Impg2<em2Xjz>/Impg2<em2Xjz> PMID:32242237
- Fuca1 (fucosidase, alpha-L- 1, tissue): Fuca1<tm1Tlub>/Fuca1<tm1Tlub> PMID:27491075
- Asah1 (N-acylsphingosine amidohydrolase 1): Asah1<tm1.2Geno>/Asah1<tm1.2Geno> PMID:29908121
- Tardbp (TAR DNA binding protein): Tardbp<tm3.1Ckjs>/Tardbp<+> PMID:31964415; Tardbp<tm1.1Neas>/Tardbp<tm1.1Neas> PMID:30625319; Tardbp<tm2.1Neas>/Tardbp<tm2.1Neas> PMID:30625319
- Hsd17b4 (hydroxysteroid (17-beta) dehydrogenase 4): Hsd17b4<tm1Baes>/Hsd17b4<tm1Baes> PMID:23777740
- Ebi3 (Epstein-Barr virus induced gene 3): Ebi3<Gt716Lex>/Ebi3<Gt716Lex> PMID:23102608
- Pdcd6ip (programmed cell death 6 interacting protein): Pdcd6ip<tm1.2Adz>/Pdcd6ip<tm1.2Adz> PMID:27336173
- Plp1 (proteolipid protein (myelin) 1): Plp1<jp>/Plp1<+> PMID:6291720; Plp1<jp-rsh>/Y PMID:12645075; Plp1<tm1Kan>/Y PMID:28836307; 2 more
- Ltn1 (listerin E3 ubiquitin protein ligase 1): Ltn1<lister>/Ltn1<lister> PMID:19196968
- Arsa (arylsulfatase A): Arsa<tm1Gie>/Arsa<tm1Gie> PMID:8962139
- Mgrn1 (mahogunin, ring finger 1): Mgrn1<md-nc>/Mgrn1<md-nc> PMID:12560552
- Mrpl3 (mitochondrial ribosomal protein L3): Mrpl3<dcr>/Mrpl3<dcr> PMID:21217823
- Cntnap2 (contactin associated protein-like 2): Cntnap2<tm1Pele>/Cntnap2<tm1Pele> PMID:21962519
- Fig4 (FIG4 phosphoinositide 5-phosphatase): Fig4<plt1>/Fig4<plt1> PMID:22581779; Fig4<plt1>/Fig4<plt1> PMID:21655088
- Slc19a3 (solute carrier family 19, member 3): Slc19a3<tm1.1Nwak>/Slc19a3<tm1.1Nwak> PMID:28665968; Slc19a3<tm1Said>/Slc19a3<tm1Said> PMID:28665968
- Pcdha9 (protocadherin alpha 9): Pcdha9<em1Zhxu>/Pcdha9<em1Zhxu> PMID:38467605
- Iqsec2 (IQ motif and Sec7 domain 2): Iqsec2<em1Frk>/Y PMID:31978606
- Hax1 (HCLS1 associated X-1): Hax1<tm1Jni>/Hax1<tm1Jni> PMID:18288109
- Vac14 (Vac14 homolog (S. cerevisiae)): Vac14<ingls>/Vac14<ingls> PMID:19037259
- Mdga2 (MAM domain containing glycosylphosphatidylinositol anchor 2): Mdga2<Tg(Prnp-PFN1*G118V)838Kiaei>/Mdga2<+> PMID:28040732
- Hgsnat (heparan-alpha-glucosaminide N-acetyltransferase): Hgsnat<tm1a(EUCOMM)Wtsi>/Hgsnat<tm1a(EUCOMM)Wtsi> PMID:27491071
- Vegfa (vascular endothelial growth factor A): Vegfa<tm2Pec>/Vegfa<tm2Pec> PMID:11381259
- Mgat5b (mannoside acetylglucosaminyltransferase 5, isoenzyme B): Mgat5b<tm1Nta>/Mgat5b<tm1Nta> PMID:23761899
- Cav1 (caveolin 1, caveolae protein): Cav1<tm1Mls>/Cav1<tm1Mls> PMID:21203469
- Clcn3 (chloride channel, voltage-sensitive 3): Clcn3<tm1Lamb>/Clcn3<tm1Lamb> PMID:12470859
- Prnp (prion protein): Prnp<tm3Lnq>/Prnp<tm3Lnq> PMID:23959875; Prnp<em2.1(Prnp*D178N)Jwat>/Prnp<em2.1(Prnp*D178N)Jwat> PMID:39087478; Prnp<em3.1(Prnp*E200K)Jwat>/Prnp<em3.1(Prnp*E200K)Jwat> PMID:39087478
- Slc25a46 (solute carrier family 25, member 46): Slc25a46<atc>/Slc25a46<atc> PMID:28376086
- Dnai1 (dynein axonemal intermediate chain 1): Dnai1<tm1.2Leo>/Dnai1<tm1.2Leo> PMID:19906869
- Parl (presenilin associated, rhomboid-like): Parl<tm1.1Bdes>/Parl<tm1.1Bdes> PMID:30578322
- Cln3 (CLN3 lysosomal/endosomal transmembrane protein, battenin): Cln3<em1Dprc>/Cln3<em1Dprc> PMID:32601357
- Als2 (alsin Rho guanine nucleotide exchange factor): Als2<tm1Jei>/Als2<tm1Jei> PMID:16321985
- Pi4k2a (phosphatidylinositol 4-kinase type 2 alpha): Pi4k2a<Gt(AK0094)Wtsi>/Pi4k2a<Gt(AK0094)Wtsi> PMID:19581584
- Sod1 (superoxide dismutase 1, soluble): Sod1<m1H>/Sod1<m1H> PMID:25468678
- Ercc8 (excision repaiross-complementing rodent repair deficiency, complementation group 8): Ercc8<tm1Jhjh>/Ercc8<tm1Jhjh> PMID:22174697
- Acp2 (acid phosphatase 2, lysosomal): Acp2<tm1Psa>/Acp2<tm1Psa> PMID:9228031
- Cntf (ciliary neurotrophic factor): Cntf<tm1Vlcg>/Cntf<tm1Vlcg> PMID:22764235
- Hprt1 (hypoxanthine phosphoribosyltransferase 1): Hprt1<tm5(Camk2a-BACE1)Geno>/Y PMID:25100603; Hprt1<tm5(Camk2a-BACE1)Geno>/Hprt1<tm5(Camk2a-BACE1)Geno> PMID:25100603
- Aga (aspartylglucosaminidase): Aga<tm1Vk>/Aga<tm1Vk> PMID:9777961
- Atrn (attractin): Atrn<mg-3J>/Atrn<mg-3J> PMID:12560552
- Ntrk2 (neurotrophic tyrosine kinase, receptor, type 2): Ntrk2<tm2.1Mini>/Ntrk2<tm2.1Mini> PMID:15372074
- Arsg (arylsulfatase G): Arsg<tm1Tdi>/Arsg<tm1Tdi> PMID:22689975
- Pten (phosphatase and tensin homolog): Pten<tm1Engc>/Pten<tm1Engc> PMID:24470394
- Ndufs4 (NADH:ubiquinone oxidoreductase core subunit S4): Ndufs4<tm1.1Rpa>/Ndufs4<tm1.1Rpa> PMID:20534480
- Cers1 (ceramide synthase 1): Cers1<tm1.1Kwi>/Cers1<tm1.1Kwi> PMID:23074226
- Gjc2 (gap junction protein, gamma 2): Gjc2<tm1(EGFP)Kwi>/Gjc2<tm1(EGFP)Kwi> PMID:21750683; Gjc2<tm2.1Kwi>/Gjc2<tm2.1Kwi> PMID:21750683
- 2310039L15Rik (RIKEN cDNA 2310039L15 gene): 2310039L15Rik<Tg(Prnp-SNCA*A53T)23Mkle>/2310039L15Rik<+> PMID:12084935
- Ercc2 (excision repair cross-complementing rodent repair deficiency, complementation group 2): Ercc2<tm3Jhjh>/Ercc2<tm3Jhjh> PMID:22174697
- Aspa (aspartoacylase): Aspa<nur7>/Aspa<nur7> PMID:18987190
- Fshr (follicle stimulating hormone receptor): Fshr<tm1Saco>/Fshr<+> PMID:14502087
- Wdr45 (WD repeat domain 45): Wdr45<em1Wrst>/Wdr45<em1Wrst> PMID:34043061; Wdr45<em1Wrst>/Y PMID:34043061
- Esr2 (estrogen receptor 2 (beta)): Esr2<tm1Unc>/Esr2<tm1Unc> PMID:11226319
- Gba1 (glucosylceramidase beta 1): Gba1<tm1.1Eginn>/Gba1<tm1.1Eginn> PMID:24388731; Gba1<tm2.1Eginn>/Gba1<tm2.1Eginn> PMID:24388731
- Npc1 (NPC intracellular cholesterol transporter 1): Npc1<m1N>/Npc1<m1N> PMID:24391715; Npc1<m1N>/Npc1<tm1.2Apl> PMID:20007718; Npc1<m1N>/Npc1<m1N> PMID:20007718; 2 more
- Htt (huntingtin): Htt<tm1.1Tna>/Htt<tm1.1Tna> PMID:11494364; Htt<tm1.1Tna>/Htt<+> PMID:11494364
- Abcd1 (ATP-binding cassette, sub-family D member 1): Abcd1<tm1Kds>/Y PMID:15489218
- Canx (calnexin): Canx<Gt(KST286)Byg>/Canx<Gt(KST286)Byg> PMID:20400506
- Mir592 (microRNA 592): Mir592<em1Jzhan>/Mir592<em1Jzhan> PMID:35365601
- Coq9 (coenzyme Q9): Coq9<tm1.1Lcl>/Coq9<tm1.1Lcl> PMID:23255162
- Tspan2 (tetraspanin 2): Tspan2<tm1Hbw>/Tspan2<tm1Hbw> PMID:24038504
- Tbc1d7 (TBC1 domain family, member 7): Tbc1d7<em1Hms>/Tbc1d7<em1Hms> PMID:35584673
- Atp1a3 (ATPase, Na+/K+ transporting, alpha 3 polypeptide): Atp1a3<Myk>/Atp1a3<+> PMID:19666602
- Atxn3 (ataxin 3): Atxn3<tm2.1(ATXN3*)Mfig>/Atxn3<+> PMID:25301414
- Foxj1 (forkhead box J1): Foxj1<tm1Slb>/Foxj1<tm1Slb> PMID:19906869
- Zfp106 (zinc finger protein 106): Zfp106<tm1a(KOMP)Wtsi>/Zfp106<tm1a(KOMP)Wtsi> PMID:26604141
- Atp13a2 (ATPase type 13A2): Atp13a2<tm1.2Wtd>/Atp13a2<tm1.2Wtd> PMID:25855184
- Alg13 (asparagine-linked glycosylation 13): Alg13<em1Bayu>/Y PMID:30872163
- Cln6 (ceroid-lipofuscinosis, neuronal 6): Cln6<nclf>/Cln6<nclf> PMID:9600738
- App (amyloid beta precursor protein): App<tm1Dbo>/App<tm1Dbo> PMID:10188929; App<tm2.1Tcs>/App<tm2.1Tcs> PMID:24728269; App<tm3.1Tcs>/App<tm3.1Tcs> PMID:24728269; 1 more
- Ap5z1 (adaptor-related protein complex 5, zeta 1 subunit): Ap5z1<tm1(KOMP)Wtsi>/Ap5z1<tm1(KOMP)Wtsi> PMID:30930081
- Gnptab (N-acetylglucosamine-1-phosphate transferase, alpha and beta subunits): Gnptab<nym>/Gnptab<nym> PMID:25107912
- Kcnq3 (potassium voltage-gated channel, subfamily Q, member 3): Kcnq3<tm1.1Naas>/Kcnq3<tm1.1Naas> PMID:18483067
- cod (cerebellar outflow degeneration): cod/cod
- Prkab1 (protein kinase, AMP-activated, beta 1 non-catalytic subunit): Prkab1<Gt(RRR454)Byg>/Prkab1<Gt(RRR454)Byg> PMID:19217427
- Atp2b1 (ATPase, Ca++ transporting, plasma membrane 1): Atp2b1<Tg(Thy1-CHMP2B*)1Rene>/Atp2b1<+> PMID:27329763; Atp2b1<Tg(Thy1-CHMP2B*)1Rene>/Atp2b1<Tg(Thy1-CHMP2B*)1Rene> PMID:27329763
- Vps35 (VPS35 retromer complex component): Vps35<tm1.1Mjff>/Vps35<tm1.1Mjff> PMID:33745227
- Psap (prosaposin): Psap<tm1Suz>/Psap<tm1Suz> PMID:9678511; Psap<tm3.1Ggb>/Psap<tm3.1Ggb> PMID:20015957; Psap<tm4.1Ggb>/Psap<tm4.1Ggb> PMID:23446636; 2 more
- Afg3l2 (AFG3-like AAA ATPase 2): Afg3l2<Emv66>/Afg3l2<+> PMID:19625515
- Zfyve26 (zinc finger, FYVE domain containing 26): Zfyve26<tm1.1Cahb>/Zfyve26<tm1.1Cahb> PMID:24367272
- Mfsd8 (major facilitator superfamily domain containing 8): Mfsd8<tm1a(EUCOMM)Hmgu>/Mfsd8<tm1a(EUCOMM)Hmgu> PMID:24423645
- Cacna1g (calcium channel, voltage-dependent, T type, alpha 1G subunit): Cacna1g<em1Ftan>/Cacna1g<em1Ftan> PMID:31229688
- Hfe (homeostatic iron regulator): Hfe<tm1.1Jrco>/Hfe<tm1.1Jrco> PMID:23429074
- Grn (granulin): Grn<tm1.1Aidi>/Grn<tm1.1Aidi> PMID:20026663; Grn<tm1Blrl>/Grn<tm1Blrl> PMID:22062772; Grn<tm1.1Geno>/Grn<tm1.1Geno> PMID:22733568; 1 more
- Epg5 (ectopic P-granules 5 autophagy tethering factor): Epg5<tm1Ygz>/Epg5<tm1Ygz> PMID:27715390
- Scarb2 (scavenger receptor class B, member 2): Scarb2<tm1Psa>/Scarb2<tm1Psa> PMID:25316793
- Scyl1 (SCY1-like 1 (S. cerevisiae)): Scyl1<tm1.1Spel>/Scyl1<tm1.1Spel> PMID:23175812
- Trappc9 (trafficking protein particle complex 9): Trappc9<em1Xyli>/Trappc9<em1Xyli> PMID:33208359
- Gns (glucosamine (N-acetyl)-6-sulfatase): Gns<tm1e(EUCOMM)Hmgu>/Gns<tm1e(EUCOMM)Hmgu> PMID:28334745
- Abcd2 (ATP-binding cassette, sub-family D member 2): Abcd2<tm1Apuj>/Abcd2<tm1Apuj> PMID:16223892
- Ppt1 (palmitoyl-protein thioesterase 1): Ppt1<tm1Hof>/Ppt1<tm1Hof> PMID:31578378; Ppt1<tm1Hof>/Ppt1<tm1Hof> PMID:22031903; Ppt1<tm1.1Dprc>/Ppt1<tm1.1Dprc> PMID:25205113
- Col4a1 (collagen, type IV, alpha 1): Col4a1<deltaex40>/Col4a1<+> PMID:21625620
- Clcn7 (chloride channel, voltage-sensitive 7): Clcn7<tm2Tjj>/Clcn7<tm2Tjj> PMID:19661288; Clcn7<tm1.1Lex>/Clcn7<tm1.1Lex> PMID:20448277
- Mapt (microtubule-associated protein tau): Mapt<tm2.1(FUS)Neas>/Mapt<+> PMID:26842965; Mapt<tm3.1(FUS)Neas>/Mapt<+> PMID:26842965
- Nfe2l2 (nuclear factor, erythroid derived 2, like 2): Nfe2l2<tm1Ywk>/Nfe2l2<tm1Ywk> PMID:17525273
- Ercc6 (excision repair cross-complementing rodent repair deficiency, complementation group 6): Ercc6<tm1Gvh>/Ercc6<tm1Gvh> PMID:22174697
- Drd2 (dopamine receptor D2): Drd2<tm1Low>/Drd2<tm1Low> PMID:23242137
- Rsph9 (radial spoke head 9 homolog (Chlamydomonas)): Rsph9<em1Jwji>/Rsph9<em1Jwji> PMID:32709945
- Trib2 (tribbles pseudokinase 2): Trib2<Tg(Thy1-Trh/APP*)2.1Ingm>/Trib2<Tg(Thy1-Trh/APP*)2.1Ingm> PMID:21900558
- Tubb4a (tubulin, beta 4A class IVA): Tubb4a<em1Avan>/Tubb4a<em1Avan> PMID:32463361
- Slc33a1 (solute carrier family 33 (acetyl-CoA transporter), member 1): Slc33a1<tm1.1Lpu>/Slc33a1<+> PMID:24828632
- Pcdhg: Pcdhg<tm1.1Tman>/Pcdhg<tm1.1Tman> PMID:22884324; Pcdhg<em5Rwb>/Pcdhg<em5Rwb> PMID:31877124
- p23-ST1: p23-ST1/p23-ST1 PMID:19924295
- Spg11 (SPG11, spatacsin vesicle trafficking associated): Spg11<Gt(EUCE0085f05)Hmgu>/Spg11<Gt(EUCE0085f05)Hmgu> PMID:26284655
- Matr3 (matrin 3): Matr3<em1Tcp>/Matr3<em1Tcp> PMID:33082323
- Slc9a6 (solute carrier family 9 (sodium/hydrogen exchanger), member 6): Slc9a6<tm1Dgen>/Y PMID:29349289
